Organism: Homo sapiens
Source: Harmonizome dataset Pathway Commons Protein-Protein Interactions
Set type: interacting protein
Association: protein-protein associations from low-throughput or high-throughput protein-protein interaction data
Measurement: association by data aggregation

Genes (4):
APP, C3, NOD1, NOD2

Gene list: OLFM4
olfactomedin 4. This gene was originally cloned from human myeloblasts and found to be selectively expressed in inflammed colonic epithelium. This gene encodes a member of the olfactomedin family. The encoded protein is an antiapoptotic factor that promotes tumor growth and is an extracellular matrix glycoprotein that facilitates cell adhesion. [provided by RefSeq, Mar 2011] (NCBI Entrez Gene Database, 10562)
Link: http://www.ncbi.nlm.nih.gov/gene/10562
